Disease: 3-hydroxy-3-methylglutaryl-CoA lyase deficiency
Species: Rattus norvegicus
Database: Rat Genome Database disease ontology annotations
Description: An amino acid metabolic disorder characterized by metabolic acidosis without ketonuria, hypoglycemia, and a characteristic pattern of elevated urinary organic acid metabolites, including 3-hydroxy-3-methylglutaric, 3-methylglutaric, and 3-hydroxyisovaleric acids that has material basis in homozygous or compound heterozygous mutation in the HMGCL gene on chromosome 1p36.11.
Identifier: DOID:0070541
Synonyms: 3-hydroxy 3-methyl glutaric aciduria; 3-hydroxy-3-methylglutaric aciduria; 3-hydroxy-3-methylglutaryl-coenzyme A lyase deficiency; 3-hydroxyl 3-methyl glutaric aciduria; deficiency of hydroxymethylglutaryl-CoA lyase; HMGCLD
Parent terms: is a autosomal recessive disease; is a amino acid metabolic disorder
Evidence codes: ISO sequence orthology

Genes annotated directly (1):
- Hmgcl (3-hydroxy-3-methylglutaryl-CoA lyase): ISO from CTD; ISO from OMIM; ISO from ClinVar PMID:10916782
